# Piloty's Acid

Organism: Homo sapiens
Source: Probes & Drugs

Targets (10):
- MMP13 (matrix metallopeptidase 13): biochemical pActivity 4.08
- MMP8 (matrix metallopeptidase 8): biochemical pActivity 4.13
- CA1 (carbonic anhydrase 1): biochemical pActivity 4.75
- CA4 (carbonic anhydrase 4): biochemical pActivity 7.13
- MMP1 (matrix metallopeptidase 1): biochemical pActivity 4.08
- CA2 (carbonic anhydrase 2): biochemical pActivity 7.58
- MMP9 (matrix metallopeptidase 9): biochemical pActivity 4.08
- COLG: biochemical pActivity 4.08
- ALDH1A1 (aldehyde dehydrogenase 1 family member A1): biochemical pActivity 4.32
- MMP2 (matrix metallopeptidase 2): biochemical pActivity 4.08
